Organism: Rattus norvegicus
Source: Gene Ontology annotations
Aspect: biological process
Evidence codes: IBA biological aspect of ancestor; IDA direct assay; IEA electronic annotation; IMP mutant phenotype; ISO sequence orthology; ISS sequence or structural similarity; NAS non-traceable author statement; TAS traceable author statement

Genes annotated directly (51):
- Chrna7 (cholinergic receptor nicotinic alpha 7 subunit): acts upstream of or within, IMP PMID:15760934 | involved in, IDA PMID:17510177; IBA; ISO
- Cacna1h: involved in, IDA PMID:11073957
- Cacna1a: acts upstream of or within, ISO | involved in, IMP PMID:14673106; IDA PMID:9593738; ISO
- Trpv4 (transient receptor potential cation channel, subfamily V, member 4): involved in, IEA; ISO
- Cnga4 (cyclic nucleotide gated channel subunit alpha 4): involved in, IDA PMID:9878057
- Cacnb2: involved in, TAS PMID:14559910; IBA
- Catsper2 (cation channel, sperm associated 2): involved in, ISS; IEA; ISO
- Cacna2d1: involved in, TAS PMID:12606261; ISO
- Cnga1 (cyclic nucleotide gated channel subunit alpha 1): involved in, ISS
- Slc8a1 (solute carrier family 8 member A1): acts upstream of or within, ISO | involved in, TAS PMID:7642578; IEA
- Cacna1s: acts upstream of or within, ISO | involved in, IDA PMID:7479909; ISO
- Trpc4 (transient receptor potential cation channel, subfamily C, member 4): involved in, IDA PMID:11713258
- Atp2b4 (ATPase plasma membrane Ca2+ transporting 4): involved in, IDA PMID:11779484
- Ramp1 (receptor activity modifying protein 1): involved in, IBA; ISO
- Cacnb4: acts upstream of or within, ISO | involved in, IMP PMID:12821675; IBA
- Atp2a1 (ATPase sarcoplasmic/endoplasmic reticulum Ca2+ transporting 1): acts upstream of or within, IDA PMID:9887021 | involved in, IDA PMID:12222829; IEA; ISS; ISO
- Atp2c1 (ATPase secretory pathway Ca2+ transporting 1): involved in, IMP PMID:12967911; IDA PMID:15328051; IDA PMID:19527224; IEA; 2 more
- Cacna1b: acts upstream of or within, ISO | involved in, IMP PMID:10864934
- Atp2b2 (ATPase plasma membrane Ca2+ transporting 2): acts upstream of or within, ISO | involved in, ISO
- Camk2a: acts upstream of or within, ISO | involved in, ISS
- Ccl3 (C-C motif chemokine ligand 3): involved in, ISS; ISO
- Gja4 (gap junction protein, alpha 4): involved in, IMP PMID:15319213
- App (amyloid beta precursor protein): involved in, IDA PMID:18291427
- Panx1 (Pannexin 1): involved in, ISS; IEA; ISO
- Pln (phospholamban): involved in, IMP PMID:12403631; NAS PMID:12403631
- Cacna1c: acts upstream of or within, ISO | involved in, IMP PMID:16483597
- Cnga2 (cyclic nucleotide gated channel subunit alpha 2): involved in, IDA PMID:9878057
- Itpr1 (inositol 1,4,5-trisphosphate receptor, type 1): acts upstream of or within, ISO | involved in, IEA
- Atp2a2 (ATPase sarcoplasmic/endoplasmic reticulum Ca2+ transporting 2): involved in, IDA PMID:11595740; IEA
- Itpr2 (inositol 1,4,5-trisphosphate receptor, type 2): acts upstream of or within, ISO | involved in, IEA
- Catsper1 (cation channel, sperm associated 1): acts upstream of or within, ISO | involved in, IBA; ISO
- Ryr1 (ryanodine receptor 1): acts upstream of or within, ISO | involved in, IDA PMID:19116207; IEA
- Ryr3 (ryanodine receptor 3): involved in, IEA; ISO
- Trpv6 (transient receptor potential cation channel, subfamily V, member 6): acts upstream of or within, ISO | involved in, IEA; ISO
- Pkd1 (polycystin 1, transient receptor potential channel interacting): acts upstream of or within, ISO | involved in, IBA; IEA; ISO
- Plcg1 (phospholipase C, gamma 1): involved in, IMP PMID:12437926
- Trpv5 (transient receptor potential cation channel, subfamily V, member 5): involved in, IEA; ISS; ISO
- Ramp2 (receptor activity modifying protein 2): involved in, ISS; IBA; ISO
- Ryr2 (ryanodine receptor 2): acts upstream of or within, ISO | involved in, IEA; ISS; ISO
- Cacna1i: acts upstream of or within, IDA PMID:10066244
- Grin3a (glutamate ionotropic receptor NMDA type subunit 3A): acts upstream of or within, ISO | involved in, IDA PMID:17182766
- Cacnb3: involved in, TAS PMID:14559910; IBA; ISO
- Cacna2d3: involved in, IDA PMID:12606261
- Itpr3 (inositol 1,4,5-trisphosphate receptor, type 3): acts upstream of or within, ISO | involved in, IEA
- Cacna2d2: involved in, IDA PMID:12606261
- Tmem165 (transmembrane protein 165): involved in, ISS; IEA; ISO
- Ramp3 (receptor activity modifying protein 3): involved in, IBA; ISO
- Ghitm (growth hormone inducible transmembrane protein): involved in, ISS; ISO
- Trpm7 (transient receptor potential cation channel, subfamily M, member 7): acts upstream of or within, ISO | involved in, IDA PMID:12904301; IBA
- Cacna1d: involved in, IDA PMID:21859974; ISO
- Trpv1 (transient receptor potential cation channel, subfamily V, member 1): acts upstream of or within, ISO | involved in, IDA PMID:15764707

Genes annotated directly: acts upstream of or within, ISO (33):
Cacna1e, Camk2b, Camk2d, Camk2g, Cav1, Coro1a, Cybc1, Cyp27b1, Cysltr1, Dnm1l, Epm2a, Grin1, Grin2a, Grin2b, Myb, Nfatc1, P2rx4, P2rx7, Plcz1, Ppp3ca, Prkcb, Psen2, Selenok, Selenon, Slc24a2,
Sri, Trpa1, Trpc2, Trpc7, Trpm4, Trpm8, Vdr, Xndc1n

Genes annotated directly: involved in, IEA (18):
Cacng4 AABR07005775.1 Slc30a10 Cacng8 Cacng1 Slc30a1 Slc8a3 Atp2b1 Cacng5 Cacng3 Slc24a1 Atp2a3 Atp2c2 Cacng2 Cacng7 Ccl12 Slc8a2 Cacng6

Genes annotated directly: involved in, IBA (17):
- Chrna1 (cholinergic receptor nicotinic alpha 1 subunit)
- Chrna10 (cholinergic receptor nicotinic alpha 10 subunit)
- Chrna2 (cholinergic receptor nicotinic alpha 2 subunit)
- Chrna3 (cholinergic receptor nicotinic alpha 3 subunit)
- Chrna5 (cholinergic receptor nicotinic alpha 5 subunit)
- Chrna6 (cholinergic receptor nicotinic alpha 6 subunit)
- Chrna9 (cholinergic receptor nicotinic alpha 9 subunit)
- Chrnb1 (cholinergic receptor nicotinic beta 1 subunit)
- Chrnb3 (cholinergic receptor nicotinic beta 3 subunit)
- Chrnb4 (cholinergic receptor nicotinic beta 4 subunit)
- Chrnd (cholinergic receptor nicotinic delta subunit)
- Chrne (cholinergic receptor nicotinic epsilon subunit)
- Chrng (cholinergic receptor nicotinic gamma subunit)
- Htr3a (5-hydroxytryptamine receptor 3A)
- Htr3b (5-hydroxytryptamine receptor 3B)
- Trpm1 (transient receptor potential cation channel, subfamily M, member 1)
- Trpm6 (transient receptor potential cation channel, subfamily M, member 6)

Genes annotated directly: involved in, ISO (7):
- Calcrl (calcitonin receptor like receptor)
- Ccl5 (C-C motif chemokine ligand 5)
- Ccr1 (C-C motif chemokine receptor 1)
- Ccr5 (C-C motif chemokine receptor 5)
- Cdh23 (cadherin-related 23)
- Kcnn4 (potassium calcium-activated channel subfamily N member 4)
- Letm1 (leucine zipper and EF-hand containing transmembrane protein 1)

Genes annotated directly: acts upstream of or within, ISO | involved in, IBA (4):
- Anxa6 (annexin A6)
- Cacnb1
- Chrna4 (cholinergic receptor nicotinic alpha 4 subunit)
- Chrnb2 (cholinergic receptor nicotinic beta 2 subunit)

Further genes annotated to more specific terms (143):
- Afg3l2 (AFG3 like matrix AAA peptidase subunit 2)
- Ankrd22 (ankyrin repeat domain 22)
- Ano6 (anoctamin 6)
- Ano9 (anoctamin 9)
- Anxa5 (annexin A5)
- Asic1 (acid sensing ion channel subunit 1)
- Asph (aspartate-beta-hydroxylase)
- Atp2b3 (ATPase plasma membrane Ca2+ transporting 3)
- Bhlha15 (basic helix-loop-helix family, member a15)
- Cachd1 (cache domain containing 1)
- Cacna1f
- Cacna1g
- Cacna2d4
- Calhm1
- Calhm2
- Cask
- Catsper3 (cation channel, sperm associated 3)
- Catsper4 (cation channel, sperm associated 4)
- Catspert (catsper channel auxiliary subunit tau)
- Ccl19 (C-C motif chemokine ligand 19)
- Ccl21 (C-C motif chemokine ligand 21)
- Ccn2 (cellular communication network factor 2)
- Ccr7 (C-C motif chemokine receptor 7)
- Cdk5 (cyclin-dependent kinase 5)
- Cherp
- Cracr2a
- Cracr2b
- Ddit3 (DNA-damage inducible transcript 3)
- Edn1 (endothelin 1)
- Ednra (endothelin receptor type A)
- Ednrb (endothelin receptor type B)
- ENSRNOG00000066493
- Ero1a (endoplasmic reticulum oxidoreductase 1 alpha)
- F2r (coagulation factor II (thrombin) receptor)
- Faim2 (Fas apoptotic inhibitory molecule 2)
- Faslg (Fas ligand)
- Fgf2 (fibroblast growth factor 2)
- Fkbp1a (FKBP prolyl isomerase 1A)
- Fkbp1b (FKBP prolyl isomerase 1B)
- Gas6 (growth arrest specific 6)
- Gck (glucokinase)
- Glp1r (glucagon-like peptide 1 receptor)
- Gp1ba (glycoprotein Ib platelet subunit alpha)
- Gp1bb (glycoprotein Ib platelet subunit beta)
- Gp5 (glycoprotein V (platelet))
- Gp9 (glycoprotein IX (platelet))
- Gpm6a (glycoprotein m6a)
- Grin2c (glutamate ionotropic receptor NMDA type subunit 2C)
- Grin2d (glutamate ionotropic receptor NMDA type subunit 2D)
- Grin3b (glutamate ionotropic receptor NMDA type subunit 3B)
- Grina (glutamate ionotropic receptor NMDA type subunit associated protein 1)
- Grm7 (glutamate metabotropic receptor 7)
- Grxcr1 (glutaredoxin and cysteine rich domain containing 1)
- Hspa9 (heat shock protein family A (Hsp70) member 9)
- Htr2a (5-hydroxytryptamine receptor 2A)
- Htr2b (5-hydroxytryptamine receptor 2B)
- Htr2c (5-hydroxytryptamine receptor 2C)
- Ibtk (inhibitor of Bruton tyrosine kinase)
- Itgav (integrin subunit alpha V)
- Itpripl1 (ITPRIP like 1)
- Kcnj8 (potassium inwardly-rectifying channel, subfamily J, member 8)
- Lck (LCK proto-oncogene, Src family tyrosine kinase)
- Letm2 (leucine zipper and EF-hand containing transmembrane protein 2)
- Maip1 (matrix AAA peptidase interacting protein 1)
- Mcoln1 (mucolipin TRP cation channel 1)
- Mcu
- Mcub
- Mcur1
- Micu1
- Micu2
- Micu3
- Ms4a1 (membrane spanning 4-domains A1)
- Nalcn (sodium leak channel, non-selective)
- Ncs1
- Nol3 (nucleolar protein 3)
- Opa1 (OPA1, mitochondrial dynamin like GTPase)
- Oprm1 (opioid receptor, mu 1)
- Orai1
- Orai2
- Orai3
- P2rx1 (purinergic receptor P2X 1)
- P2rx2 (purinergic receptor P2X 2)
- P2rx3 (purinergic receptor P2X 3)
- P2rx5 (purinergic receptor P2X 5)
- P2rx6 (purinergic receptor P2X 6)
- P2ry12 (purinergic receptor P2Y12)
- Panx3 (pannexin 3)
- Pawr (pro-apoptotic WT1 regulator)
- Pkd1l1 (polycystin 1 like 1, transient receptor potential channel interacting)
- Pkd1l2 (polycystin 1 like 2)
- Pkd1l3 (polycystin 1 like 3, transient receptor potential channel interacting)
- Pkd2l1 (polycystin 2 like 1, transient receptor potential cation channel)
- Pkd2l2 (polycystin 2 like 2, transient receptor potential cation channel)
- Pkdrej (polycystin family receptor for egg jelly)
- Plcb1 (phospholipase C beta 1)
- Plcb2 (phospholipase C, beta 2)
- Plcb3 (phospholipase C beta 3)
- Plcb4 (phospholipase C, beta 4)
- Plce1 (phospholipase C, epsilon 1)
- Plcg2 (phospholipase C, gamma 2)
- Plcl1 (phospholipase C-like 1)
- Plcl2 (phospholipase C-like 2)
- Psen1 (presenilin 1)
- Ptprc (protein tyrosine phosphatase, receptor type, C)
- Scn11a (sodium voltage-gated channel alpha subunit 11)
- Sec61a1 (SEC61 translocon subunit alpha 1)
- Sec61a2 (SEC61 translocon subunit alpha 2)
- Slc24a3 (solute carrier family 24 member 3)
- Slc24a4 (solute carrier family 24 member 4)
- Slc24a5 (solute carrier family 24 member 5)
- Slc25a23 (solute carrier family 25 member 23)
- Slc25a25 (solute carrier family 25 member 25)
- Slc35g1 (solute carrier family 35, member G1)
- Slc8b1 (solute carrier family 8 member B1)
- Sln (sarcolipin)
- Srl (sarcalumenin)
- Stim1 (stromal interaction molecule 1)
- Stim2 (stromal interaction molecule 2)
- Stimate (STIM activating enhancer)
- Tmbim6 (transmembrane BAX inhibitor motif containing 6)
- Tmbim7 (transmembrane BAX inhibitor motif containing 7)
- Tmc1 (transmembrane channel-like 1)
- Tmc2 (transmembrane channel-like 2)
- Tmco1 (transmembrane and coiled-coil domains 1)
- Tmem37 (transmembrane protein 37)
- Tmem38a (transmembrane protein 38a)
- Tmem38b (transmembrane protein 38B)
- Tmem65 (transmembrane protein 65)
- Tpcn2 (two pore segment channel 2)
- Trdn (triadin)
- Trpc1 (transient receptor potential cation channel, subfamily C, member 1)
- Trpc3 (transient receptor potential cation channel, subfamily C, member 3)
- Trpc5 (transient receptor potential cation channel, subfamily C, member 5)
- Trpc6 (transient receptor potential cation channel, subfamily C, member 6)
- Trpm2 (transient receptor potential cation channel, subfamily M, member 2)
- Trpm3 (transient receptor potential cation channel, subfamily M, member 3)
- Trpv2 (transient receptor potential cation channel, subfamily V, member 2)
- Trpv3 (transient receptor potential cation channel, subfamily V, member 3)
- Vdac1 (voltage-dependent anion channel 1)
- Wnt3a (Wnt family member 3A)
- Xcl1 (X-C motif chemokine ligand 1)
- Xcr1 (X-C motif chemokine receptor 1)
- Zmpste24 (zinc metallopeptidase STE24)

GO term: calcium ion transport
The directed movement of calcium (Ca) ions into, out of or within a cell, or between cells, by means of some agent such as a transporter or pore.
Identifier: GO:0006816
Synonyms: calcium transport
Parent terms: is a metal ion transport
Child terms with annotated genes: store-operated calcium entry (9); Golgi calcium ion transport (2); sarcoplasmic reticulum calcium ion transport (14); calcium ion import (41); calcium ion transmembrane transport (204); calcium ion export (5); calcium ion import into cytosol (21)
